Organism: Rattus norvegicus
Source: miEAA, GO Annotations indirect mature

microRNAs (1):
rno-miR-27a-3p

microRNA set: negative regulation of female receptivity (GO:0007621)
